Organism: Caenorhabditis elegans
Source: Gene Ontology annotations
Aspect: biological process
Evidence codes: IBA biological aspect of ancestor; IMP mutant phenotype

Genes annotated directly (3):
- gphr-1 (Golgi pH regulator): involved in, IBA
- gphr-2 (Golgi pH regulator): involved in, IBA
- spe-5 (V-type proton ATPase subunit B 2): involved in, IMP PMID:22446317

Further genes annotated to more specific terms (16):
F02E9.1, rab-14, snpn-1, unc-32, vha-1, vha-12, vha-13, vha-14, vha-15, vha-16, vha-18, vha-2, vha-5, vha-6, vha-7, vha-9

GO term: intracellular pH reduction
Any process that reduces the internal pH of a cell, corresponding to an increase in hydrogen ion concentration.
Identifier: GO:0051452
Synonyms: cell pH reduction; cellular acidification; reduction of cellular pH; reduction of pH in cell
Parent terms: is a regulation of intracellular pH
Child terms with annotated genes: vacuolar acidification (16); phagosome acidification (1)
